Organism: Homo sapiens
Source: ChEA3 tissue library, circulatory
Content: genes co-expressed with the factor in samples of this tissue

Co-expressed genes (300):
RHOT2, KLHL17, MRPL4, POLR2E, MLST8, SLC25A39, CCDC124, INO80E, GPS1, STUB1, FAM50A, TMUB1, MAP7D1, ZDHHC12, TRABD, LMF2, NAA80, SLC75A1, NSMF, HGH1, RBM42, LRFN4, MRPL12, PMVK, FAM174C,
GNB2, GAS2L1, FO538757.1, RAB1B, SLC66A1, CCDC22, NME4, TSPAN17, TSR3, ZMYND19, FASTK, PORCN, KCTD17, IRF3, SIRT6, EOLA2, ATG4B, KATNB1, SLC61A1, MOSPD3, TELO2, SH3GLB2, CLPP, IKBKG, PPCDC,
SSNA1, SHARPIN, C1orf159, C6orf136, SNRNP70, GPR137, RELL2, ARHGDIA, AKT1S1, ZGPAT, NELFB, WASH7P, CPTP, MRPL38, DGCR6L, SDF4, BSG, UBALD1, PIN1, PAXX, CCM2, RABGGTA, BCAT2, RTL8A, ATP5F1D,
R3HDM4, SLC4A2, RNF126, PEX14, FBXL6, CDK16, DECR2, SCAMP3, SLC27A4, PUSL1, TRADD, MSRB1, THAP4, STK11IP, SLC52A2, DUS1L, REEP4, SDHAF1, QTRT1, MRPL28, UCK1, MGAT4B, MTX1, CCHCR1, MCAT,
CNPPD1, RPUSD1, ESS2, TRAPPC1, PMPCA, PAQR6, RNF25, GLI4, CDK3, EMD, ACD, DDRGK1, ABCB8, NAA10, ALDH4A1, SSH3, NUBP2, YIF1B, CLTB, ABHD16B, WRAP73, TMEM259, DPM2, NDUFS8, TRIP10,
UNC119, TMEM86B, TBC1D25, DOHH, HCN3, BBLN, CCDC137, CFAP184, VSIG10L, INTS11, SIRT7, COMTD1, PTGES2, NDUFAF8, PPM1J, ATP6V0E2, ADISSP, BRME1, OTUD5, FPGS, AURKAIP1, KAT2A, ENTPD6, RPS6KA4, TMEM222,
MRPS34, BORCS8-MEF2B, CHMP6, MLF2, CHLSN, TMEM161A, AAMP, ABHD12, SLC39A3, IDH3G, TMEM177, KPTN, RUSC1, KIFC2, ABCF3, MRPS2, JMJD8, MAPK11, CEP131, TUBG1, ERCC1, TSEN34, MIIP, STARD3, DNTTIP1,
NAT14, LRWD1, PPP1R16A, SPNS1, CSNK1G2, POLRMT, G6PC3, DCXR, TEX264, ADAT3, CDK5, CXXC1, ECE2, NDOR1, RALY, PCBP4, APRT, SPR, PPP1R35, NDUFV1, ZNF692, ARFGAP1, RNF220, ASIC3, CCDC106,
CNTROB, ZNF580, CFAP119, HRAS, ARMC7, COPE, SLC66A2, CYSRT1, FDX2, PSMD3, SRRT, SHKBP1, CDC37, ALKBH6, ATP6V0D1, KLC2, C1QTNF12, GFUS, PPP1R12C, RASSF7, SGTA, RP11-343C2.11, SNX8, ZDHHC18, SPOUT1,
SAC3D1, NADK, RAB5C, MCOLN1, SLC25A10, RCE1, KLF16, DPP7, FAM229A, ANAPC2, PTDSS2, SNORC, WASH3P, PRR7, COL11A2, TAF6, PFN1, SMIM29, SPINDOC, SLC2A4RG, ASCC2, CLPTM1, ISOC2, DXO, MEN1,
ARF5, FAAP20, CAPNS1, XKR8, YDJC, REEP6, TRMT1, ACAA1, HMG20B, ABHD14B, PAK4, PDAP1, PSMC5, TUBG2, ROGDI, ANTKMT, ADRM1, PRDX5, PYGO2, TRMT2A, RSAD1, C19orf47, TMEM54, AP1S1, TPD52L2,
MAP2K2, RNF167, GIPC1, SF3B4, RAC3, UBA1, CD320, SLC25A22, CDC34, NAGPA, ADCK5, ARL16, EMC8, GFER, PPP2R1A, OTUB1, TARBP2, MDH2, NSFL1C, SLX9, HYAL3, CNIH2, POMGNT2, PPFIA3, IRAK1

Transcription factor: CENPT (centromere protein T)
